Organism: Homo sapiens
Source: Enrichr library TRANSFAC and JASPAR PWMs
Set type: genes with a predicted binding motif of a transcription factor near the promoter
Resource: http://jaspar.genereg.net/html/DOWNLOAD/

Genes (1399):
SEPTIN3, A1CF, AADAC, AARD, ABCA9, ABCB4, ABCB5, ABCC6, ABCE1, ABCG1, ABHD10, ABHD2, ABHD5, ABLIM1, ABTB3, ACADS, ACCSL, ACOT13, ACTA1, ADAM28, ADAMTSL1, ADAR, ADD3, ADGRL2, ADGRV1,
ADH5, ADIPOQ, ADORA1, ADPRH, AFF3, AGPS, AGTR1, AGTRAP, AHI1, AHR, AKAP19, AKIP1, AKR1C1, AKR1C4, AKR1D1, ALDH4A1, ALDH7A1, ALDH8A1, ALDOB, ALS2, AMACR, AMELY, AMOT, AMY2B, ANGPTL7,
ANKRD34C, ANKRD36B, ANKRD50, ANKRD53, ANO3, ANXA10, ANXA4, ANXA8L1, AOPEP, AP1AR, AP3S2, APOB, APOOL, APPBP2, AQP4, ARAF, ARCN1, AREG, ARF4, ARHGAP15, ARHGAP24, ARHGEF10, ARHGEF2, ARHGEF7, ARMC9,
ARMCX3, ARPC5, ARPIN, ARPP21, ARRDC3, ARSG, AS3MT, ASAH1, ASAP1, ASB15, ASCC1, ASIC5, ASRGL1, ASTN2, ATF6, ATF7, ATF7IP, ATIC, ATP13A4, ATP1A1, ATP1A4, ATP2C1, ATP5MC1, ATP5MC2, ATP5MG,
ATP5PB, ATP6AP1L, ATP6V1G3, ATP6V1H, ATPSCKMT, ATXN7, AZI2, B3GALNT1, B3GALT1, B3GNT5, BAAT, BANK1, BCAS3, BCCIP, BEND7, BET1, BEX4, BIRC2, BLID, BLOC1S5, BMAL1, BMP10, BMX, BNIPL, BST1,
BTBD3, BTRC, BUB1B, BUB3, C10orf53, C10orf88, C11orf42, C12orf43, C12orf57, C15orf32, C15orf61, C1orf115, C1QTNF6, C1QTNF7, C20orf202, C21orf91, C2orf78, C4BPB, C4orf33, C5orf15, C5orf58, C6orf136, C6orf58, C8orf34, CA2,
CA8, CAD, CALD1, CAMK4, CANX, CAPZA3, CARD17P, CARD6, CARINH, CASP7, CASQ2, CAV2, CAVIN2, CC2D2B, CCDC138, CCDC146, CCDC169, CCDC184, CCDC185, CCDC34, CCDC68, CCDC71L, CCL11, CCL13, CCL22,
CCL27, CCL7, CCM2, CCN2, CCNA2, CCNB3, CCND2, CCNH, CCT2, CD160, CD274, CD300LB, CD40LG, CD44, CD59, CD80, CD86, CDC20, CDC23, CDCA7, CDH10, CDH23, CDIN1, CDK15, CDK18,
CDKAL1, CDKL5, CDKN2B, CDKN3, CDYL, CEBPD, CELF6, CENPA, CENPC, CENPE, CENPL, CEP112, CEP15, CEP170, CEP250, CEP290, CEP85L, CETN3, CFAP100, CFAP141, CFAP410, CFAP57, CGA, CGREF1, CHAC2,
CHAF1B, CHGB, CHID1, CHKA, CHMP7, CHORDC1, CHPF2, CHRNB4, CHTF8, CHURC1, CHURC1-FNTB, CIMAP3, CISD3, CLCN4, CLDN11, CLDN14, CLDN2, CLDND1, CLEC10A, CLEC1B, CLEC2B, CLEC2D, CLNS1A, CLTC, CLTCL1,
CLU, CMAS, CMKLR2, CNBD2, CNGA3, CNGB3, CNRIP1, CNTN3, CNTNAP1, COL10A1, COL1A2, COL3A1, COL5A2, COL6A5, COLEC10, COMMD7, COPS4, CORO7, CORO7-PAM16, COX11, COX15, COX16, COX7A1, COX8C, CP,
CPA2, CPM, CPO, CPOX, CPS1, CPSF3, CPT2, CPZ, CRCT1, CREB3L2, CREG1, CRIPTO, CRISP3, CSN1S1, CSRNP3, CSTF2T, CTH, CTLA4, CTSV, CTXN2, CTXN3, CUEDC1, CX3CR1, CXCL10, CXCL11,
CXCL17, CXCL8, CXCR2, CYB5R5, CYFIP1, CYFIP2, CYLD, CYP20A1, CYP2C18, CYSLTR1, CYTH4, DAB2, DACH1, DAW1, DBNDD2, DBX2, DCAF17, DCDC1, DCLK2, DCP2, DCX, DDX17, DDX23, DEFA6, DEFB103A,
DEFB107B, DERA, DGKH, DGLUCY, DGUOK, DHCR24, DHRS9, DHX29, DHX40, DICER1, DIRC1, DIS3, DISC1, DKK4, DLC1, DLG1, DLG2, DLGAP1, DMAC1, DMD, DMP1, DMRTA1, DNAH9, DNER, DOK2,
DOK6, DPH2, DPH3, DPP10, DRP2, DSC1, DTD1, DTD2, DTNA, DTX3L, DUSP11, DUSP12, DUSP14, DUSP4, DYNC1I2, DZANK1, DZIP3, E2F3, EBP, EDA2R, EDARADD, EDEM1, EDEM2, EDRF1, EFCAB7,
EFHC1, EFNA3, EFR3A, EGR2, EHD3, EHMT2, EIF2AK2, EIF3F, EIF4E, EIF4E3, EIF4ENIF1, ELAVL2, ELAVL4, ELMO1, ELP4, ELSPBP1, ENAM, ENC1, ENDOG, ENPP2, ENTPD6, ENTREP1, EPC1, EPDR1, EPHA7,
EPM2AIP1, EPOR, ERCC6L2, ERG, ERG28, ERLIN1, ERVV-2, ESF1, ESRRG, ETFBKMT, ETNK1, ETV1, EVA1A, EXO1, EYA1, F2R, F2RL2, FAM110B, FAM111A, FAM114A1, FAM133A, FAM13A, FAM168A, FAM185A, FAM216B,
FAM221A, FAM227B, FAM24B, FAM53B, FAM76B, FAR2, FASLG, FASTKD2, FAT2, FAT3, FATE1, FBLN7, FBP1, FBXL13, FBXL14, FBXL2, FBXL22, FBXO11, FBXO5, FBXW7, FCGR1A, FCGR2B, FCGR2C, FCHO2, FCRL5,
FCRL6, FDCSP, FDX1, FEZF2, FGFBP1, FGGY, FGL2, FGR, FHL1, FIBIN, FILIP1L, FLG2, FLRT2, FLT1, FN1, FNBP1L, FNIP2, FNTB, FOXO1, FOXR2, FPGT, FPGT-TNNI3K, FPR1, FUT8, FUZ,
FXYD6, FXYD6-FXYD2, GALK2, GALNT5, GARIN6, GATAD2A, GBE1, GC, GCNT1, GCSH, GFAP, GFM1, GFRA2, GIMAP2, GJA8, GJB7, GK, GLDC, GLIPR1, GLRA2, GM2A, GMFB, GNG5, GOLGB1, GOLM1,
GOLPH3L, GP2, GPATCH2, GPER1, GPR153, GPR158, GPR18, GPR183, GPR22, GPR33, GPR61, GPR85, GPRC6A, GPX1, GPX2, GPX3, GRAP2, GREM1, GRIA2, GRIP1, GRM3, GRM5, GSG1, GSTA4, GSTM3,
GTF2B, GTF2IRD2, GTF3C3, GYG1, GZMK, H2BC26, H3-3A, H3C4, HACD1, HAND2, HAX1, HBD, HCCS, HCN3, HDAC9, HEATR5A, HELQ, HEMK2, HEXIM1, HIBCH, HIPK2, HLA-A, HLA-F, HLA-G, HLF,
HLX, HMBS, HMGN3, HMOX2, HNF4A, HNRNPDL, HNRNPR, HOXC6, HPX, HRH4, HS2ST1, HS3ST1, HS6ST3, HSD17B11, HSD17B3, HSDL2, HTRA4, HYAL1, IDO1, IFI35, IFIH1, IFIT1B, IFNA10, IFNA21, IFNA4,
IFNK, IFT57, IGFL3, IGIP, IGSF10, IGSF8, IKZF2, IKZF3, IL18, IL1B, IL1RAP, IL20RB, IL36G, IL38, IL5, ILDR1, IMPG1, INTS13, INTS6, INVS, IRX2, ISLR, ITGA2, ITGB1BP1, ITGB3BP,
ITM2A, ITPKB, ITPRIPL1, ITSN1, JAM3, KBTBD3, KCNA1, KCND2, KCNE5, KCNIP4, KCNJ15, KCNK10, KCNMB3, KCNRG, KCTD18, KCTD2, KDM4C, KDM5D, KEL, KERA, KIAA0753, KIAA1549, KIF20A, KIFAP3, KIR2DS1,
KLF8, KLHDC3, KLHL13, KLHL2, KLHL29, KLHL3, KLHL32, KLK14, KRR1, KRT38, KRT72, KRT74, KRT81, KRTAP1-1, KRTAP10-7, KRTAP13-1, KRTAP3-3, KRTAP8-1, LACTB2, LAMB1, LANCL1, LBR, LCA5, LCE3C, LCE5A,
LDLR, LEF1, LGALS13, LGALS14, LGALS8, LHFPL2, LHX2, LILRB1, LIMS1, LIMS2, LIN54, LINC01600, LINC02694, LINC02877, LINC02915, LINC03124, LMAN1, LMBRD1, LMNB1, LNX1, LOC154872, LOC345643, LOC644538, LOC730755, LPAR6,
LPIN2, LPP, LRATD1, LRCH3, LRIT2, LRP2BP, LRRC1, LRRIQ1, LSM6, LUM, LURAP1L, LYG1, LYRM1, LYRM4, LYRM9, LYSMD2, LYSMD3, LZIC, MAB21L2, MACROH2A2, MADD, MAEL, MAGEA8, MAGEB10, MAGEC2,
MAGI1, MANEA, MAP2K4, MAP2K5, MAP2K6, MAP3K19, MAP3K21, MAP7, MAT1A, MATCAP2, MBD2, MBNL2, MBNL3, MCF2, MDFIC, MECP2, MED17, MED21, MED27, MED8, MEF2C, MELK, METTL21C, METTL22, METTL27,
METTL5, MFHAS1, MFN2, MGAT1, MGAT2, MGC87042, MIA2, MID1, MIER3, MINDY3, MINPP1, MLC1, MLH3, MMRN1, MOCS2, MOG, MORN4, MPHOSPH8, MPP3, MRGPRX3, MRGPRX4, MRPL10, MRPL13, MRPL19, MRPL24,
MRPS14, MRPS30, MRRF, MS4A14, MS4A4A, MSANTD4, MSS51, MSTN, MSX2, MTARC2, MTERF2, MTHFSD, MTIF2, MTMR1, MTNR1B, MTOR, MTRF1L, MTUS1, MVB12B, MYB, MYCT1, MYL1, MYL12B, MYO16, MYO1E,
MYOC, MZF1, N4BP2L1, NAALAD2, NACA, NANP, NAPG, NARF, NAT2, NAV1, NAV2, NAV3, NCF2, NCF4, NCK2, NCMAP, NCOA4, NCOA7, NDFIP2, NDUFA5, NDUFA9, NDUFB4, NDUFB6, NECAB1, NEDD4L,
NELL2, NEMP1, NES, NFIA, NFKBIZ, NFRKB, NFYC, NKAPL, NKIRAS1, NMNAT1, NMNAT2, NMS, NOX1, NOX5, NOXA1, NOXRED1, NPM3, NPR1, NREP, NRG1, NRXN1, NRXN3, NT5E, NTN4, NTPCR,
NTRK2, NUBPL, NUDCD1, NUDT2, NUDT7, NUP210L, NUP35, NUP98, NUTM2F, NUTM2G, NYNRIN, OAZ3, OLFM4, OLIG3, OLR1, OMG, OPA1, OPRM1, OR11A1, OR2L2, OR4C12, OR4K1, OR51B2, OR52D1, OR52L1,
OR56A1, OR6A2, OR9Q1, OR9Q2, ORC2, ORC6, OSBP, OSGEP, OSGIN2, OTUD7A, OTUD7B, OTX2, P4HA1, PAAF1, PABIR3, PABPC3, PANK1, PARP12, PARP8, PARS2, PAX4, PCDH10, PCDH18, PCDH19, PCDHA6,
PCDHA9, PCDHB12, PCDHB7, PCDHGA8, PCYOX1L, PDC, PDCD11, PDE11A, PDE1A, PDE4DIP, PDE8B, PDK1, PDLIM1, PDP1, PDZK1IP1, PEG10, PEX2, PFKM, PGAP3, PHACTR2, PHACTR4, PHTF2, PI4KB, PIGB, PIGC,
PIGQ, PIGT, PIGX, PIM1, PIMREG, PIP4P1, PIWIL2, PKD1L1, PKD1L1-AS1, PKHD1L1, PKP1, PLCE1, PLCL1, PLCL2, PLEKHB1, PLEKHF2, PLEKHG7, PLEKHS1, PLK4, PLN, PLPP4, PLPPR4, PLSCR1, PNISR, PNPT1,
POC5, POGLUT1, POLE3, POLR2G, POPDC1, POSTN, POU2F1, PPDPFL, PPIP5K2, PPP1R12A, PPP1R16B, PPP1R1C, PPP2R1B, PPP2R2A, PPP2R2B, PPP2R3A, PPP2R5A, PPP4R1, PRB1, PRB2, PRB3, PRDM1, PRDM13, PRH1, PRH2,
PRICKLE1, PRIM1, PRKAA2, PRKAB1, PRKACB, PRKCH, PRKD3, PRKN, PRNP, PROSER2, PRPF38B, PRPF39, PRPF4, PRPS1L1, PRRG1, PSMA7, PSMB2, PSMB5, PSME3IP1, PTCH1, PTCHD4, PTGER4, PTK2B, PTP4A1, PTPN22,
PTPRB, PTPRD, PTPRK, PTTG1, PWP2, PWWP2A, PXDNL, PYROXD1, QPCTL, QTMAN, QTRT2, R3HCC1L, RAB27A, RAB3GAP2, RABGGTA, RABL2A, RAD21, RAD51AP1, RAG1, RAI14, RALGAPA2, RALGAPB, RALGDS, RANBP2, RANBP3L,
RANGRF, RAPGEF1, RASSF5, RAX, RBFOX2, RBM22, RBM33, RBM47, RBMXL2, RBPJ, RCAN1, RCHY1, RDH12, REST, RFX3, RFX4, RGL1, RGS4, RGS5, RIT1, RLIM, RMI2, RNASE6, RNASET2, RNF113A,
RNF113B, RNF138, RNF144B, RNF166, RNF19A, RNF2, RNF216, RNF217, RNF5, ROBO1, ROBO2, ROCK1, RPA1, RPGR, RPL14, RPL32, RPL36AL, RPRD1A, RPS16, RPS6KA2, RSPO2, RSRC1, RSRC2, RUNX2, RUSC2,
RWDD2B, S100A5, S100A7A, S100A8, SAMD13, SAXO1, SC5D, SCG2, SCGN, SCN2A, SCN7A, SCN8A, SDCBP2, SDR16C5, SEC23B, SEC24B, SEC61G, SECISBP2, SELENOP, SEM1, SEMA3E, SERINC5, SERPINB5, SERPINC1, SESN2,
SF3B1, SFT2D2, SGCB, SGK1, SH3BP4, SHC3, SHCBP1, SHH, SHISA4, SHOC1, SHROOM1, SIAH2, SIGLEC10, SIRT5, SIX3, SLAMF1, SLC14A1, SLC16A12, SLC16A4, SLC16A9, SLC17A5, SLC1A3, SLC22A1, SLC22A10, SLC22A14,
SLC22A6, SLC22A8, SLC24A5, SLC25A21, SLC25A43, SLC26A10P, SLC26A7, SLC26A9, SLC27A1, SLC30A7, SLC31A2, SLC35D1, SLC35D2, SLC35D3, SLC35G1, SLC35G3, SLC38A11, SLC39A10, SLC39A12, SLC39A5, SLC39A8, SLC41A3, SLC43A3, SLC4A10, SLC4A5,
SLC4A8, SLC60A2, SLC6A15, SLC7A7, SLC7A8, SLC9A4, SLC9A6, SLC9B1, SLFNL1, SLIRP-OT1, SLU7, SMAD3, SMAD5, SMARCA2, SMCP, SMIM21, SMNDC1, SNRPN, SNX4, SNX9, SOCS2, SOCS3, SOCS4, SOD3, SORBS2,
SORCS3, SP110, SP2, SPAG11A, SPAG11B, SPAG17, SPAG6, SPATA19, SPATS2L, SPDYE4, SPG21, SPIN2B, SPINK6, SPMIP2, SPMIP6, SPOCK2, SPR, SPRED2, SRSF4, SSMEM1, SSR3, ST3GAL5, STC1, STEEP1, STK32A,
STRA6, STRN3, STX17, STX19, STX8, STXBP3, SUCNR1, SULT1B1, SUMO2, SUOX, SV2B, SWT1, SYBU, SYNE2, SYNPO, SYNPO2, SYT14, SYT4, SYTL5, TAC3, TAF4B, TAOK2, TAP2, TAS2R16, TAS2R7,
TASL, TATDN3, TBC1D14, TBC1D4, TBC1D8B, TBX22, TCEANC, TCF12, TCTN3, TDRD3, TENT4B, TENT5A, TEP1, TESPA1, TEX12, TFPI, THAP6, THAP9, THRAP3, THYN1, TIMD4, TIMM22, TIPRL, TIRAP, TKTL2,
TLCD5, TM4SF18, TM7SF3, TMCC2, TMCO6, TMEM126B, TMEM132D, TMEM156, TMEM169, TMEM178A, TMEM18, TMEM183BP, TMEM200C, TMEM209, TMEM26, TMEM31, TMEM33, TMEM41B, TMEM67, TMEM68, TMEM81, TMEM87A, TMEM88, TMLHE, TMPO,
TMPRSS11E, TMX1, TNFRSF11A, TNFRSF19, TNFSF18, TNIP3, TP53, TP53TG3, TP53TG3B, TPST2, TRAK1, TRAM1L1, TRIM13, TRIM23, TRIM34, TRIM4, TRIM40, TRIM42, TRIM54, TRIM67, TRMT10C, TRNT1, TRPC3, TRPC6, TSGA13,
TSLIG3B, TSPAN3, TSPYL6, TTC14, TTC21A, TTC23L, TTC27, TTC5, TTLL1, TTLL12, TUBA1B, TWF1, TYR, TYW1B, UBE2A, UBE2NL, UBE2R2, UBQLN1, UBQLNL, UBR4, UBTD1, UBXN11, UBXN2B, UCP3, UEVLD,
UGT1A1, UGT1A10, UGT1A9, UGT2A1, UGT2B28, UNC80, UPF3B, USP19, USP2, USP47, USP49, UTP14A, UTP3, VAC14, VAT1L, VBP1, VCAM1, VEPH1, VIPAS39, VIRMA, VNN1, VPS45, VPS54, WASF3, WASHC2A,
WASHC2C, WDR1, WDR19, WDR45, WDR46, WDR48, WDR5, WDR5B, WDR82, WHRN, XCL2, XPA, XPNPEP1, XRCC1, YES1, YWHAZ, YY1, ZAN, ZBED5, ZBTB18, ZBTB20, ZBTB8A, ZC2HC1B, ZC3H7A, ZCCHC9,
ZDBF2, ZEB2, ZFP30, ZHX1, ZMAT2, ZMYM6, ZMYND11, ZNF106, ZNF112, ZNF133, ZNF140, ZNF155, ZNF177, ZNF181, ZNF200, ZNF211, ZNF219, ZNF222, ZNF223, ZNF286A, ZNF286B, ZNF311, ZNF322P1, ZNF331, ZNF337,
ZNF33A, ZNF33B, ZNF382, ZNF385B, ZNF429, ZNF43, ZNF454, ZNF471, ZNF518A, ZNF548, ZNF559, ZNF559-ZNF177, ZNF606, ZNF610, ZNF618, ZNF662, ZNF765, ZNF774, ZNF793, ZNG1F, ZPBP, ZSCAN25, ZSCAN31, ZSCAN9

Gene set: BCL6 (human)
